# abnormal spleen morphology

Organism: Mus musculus (genes given as human orthologs)
Source: Harmonizome dataset MPO Gene-Phenotype Associations
Set type: phenotype
Association: gene-phenotype associations from phenotyping studies of knockout mice
Measurement: association by various assays depending on phenotype

any structural anomaly of the organ that functions to filter blood and to store red corpuscles and platelets (Mammalian Phenotype Ontology, MP_0000689)

Genes (675):
ABCA1, ABCC10, ABCC4, ABL1, ACKR3, ACKR4, ACVR2B, ADD2, ADH5, AGPAT2, AHR, AHSP, AIF1, AIRE, AKAP12, AKAP13, ALOX15, ALOX5, ALPL, AMER1, ANK1, APC, APCS, APOE, ARHGAP1,
ARHGEF1, ARID3A, ARID4A, ARID5B, ASB1, ASL, ASXL1, ATM, ATP4A, ATR, AZGP1, B3GNT5, B4GALT1, BACH2, BAG3, BAG4, BANK1, BAX, BBC3, BCL10, BCL2, BCL2L11, BCL3, BCL6, BCO2,
BECN1, BHLHE40, BIN3, BIRC3, BLNK, BMAL1, BMF, BNIP3L, BOK, BRAF, BRCA2, BSCL2, BST2, BTK, BUB1B, C3, C4A, C5AR1, CACNA1A, CACNB4, CACYBP, CARD11, CBFA2T3, CBFB, CBL,
CCDC39, CCNE1, CCR2, CCR7, CD19, CD200, CD22, CD247, CD28, CD2AP, CD34, CD37, CD3G, CD4, CD40, CD40LG, CD47, CD72, CD79A, CD79B, CD84, CD86, CDH17, CDK6, CDKN1A,
CDKN1B, CDKN1C, CDKN2A, CDKN2B, CDKN2C, CEBPA, CEBPB, CEP290, CFC1, CFTR, CHD2, CIDEB, CIROZ, CISH, CITED2, COL10A1, COMMD3-BMI1, CORO1A, CP, CR2, CREBBP, CRH, CSF1, CSF1R, CSF2,
CTC1, CTLA4, CTSA, CTSD, CTSG, CXCL13, CXCR2, CXCR4, CXCR5, CYCS, CYLD, CYP1A1, CYS1, DAW1, DBNL, DCC, DCK, DCLRE1C, DEDD, DEF6, DIAPH1, DIDO1, DKC1, DLK1, DNAAF4,
DNAH11, DNAH5, DNAI1, DNASE1, DOCK2, DOCK8, DRC1, DRD2, DTX1, DUSP6, E2F2, EEF1A2, EFEMP1, EGLN1, EGR1, ELAVL1, ELMOD1, ENTPD1, EPAS1, EPB41, EPB42, EPGN, EPO, EPOR, EPS15,
ERAP1, ERCC1, ERCC2, ERCC5, ESR1, ESR2, ESRRA, ETS1, EWSR1, EXOC6, F9, FADS2, FAS, FASLG, FBXL5, FCAMR, FCGR2B, FCMR, FECH, FEN1, FGF10, FGF23, FGF7, FIG4, FLI1,
FLT3, FLT3LG, FLVCR1, FNIP1, FOS, FOXN1, FOXO3, FOXP3, FSHR, FXR1, FZD9, GABPB2, GADD45B, GALNT1, GAPT, GATA1, GBA1, GDF1, GDF11, GDNF, GGT1, GHR, GIMAP1-GIMAP5, GIT2, GLB1,
GLMP, GLRA1, GNB1L, GNRH1, GON4L, GPC3, GPI, GPR132, GPR83, GPX7, GRB14, GSTK1, GSTZ1, HAMP, HAVCR1, HAX1, HCST, HELLS, HFE, HHIP, HJV, HK1, HLA-DQB1, HMGA1, HMOX1,
HOXA9, HOXB4, HPRT1, HSH2D, HTRA2, HYAL2, ICOS, ICOSLG, IFNB1, IFNG, IFNGR1, IFT140, IGF2BP1, IGFBP2, IGHM, IGKC, IGLL1, IKBKG, IKZF1, IKZF3, IL10, IL10RB, IL2, IL21, IL2RA,
IL2RB, IL2RG, IL31RA, IL6ST, IL7, IL7R, INCA1, ING1, ING2, INPP5D, INVS, IREB2, IRF1, IRF4, IRF8, ITFG2, ITGA2B, ITGAD, ITGAL, ITGB2, ITGB3, JAK1, JAK2, JAK3, JARID2,
KAT6A, KCNN4, KDM8, KISS1R, KIT, KL, KLF1, KLF13, KLF3, KLHL6, KLRK1, KMT2A, KMT2E, KRT8, LAG3, LAIR1, LAMP2, LAT, LAT2, LAX1, LBR, LCN2, LDHA, LEFTY2, LEP,
LEPR, LGMN, LHCGR, LIG1, LIG4, LIPA, LMNA, LRFN2, LTA, LTB, LTBP4, LTBR, LTF, LYN, LYZ, MAD2L1, MALT1, MAML1, MAN2A1, MAN2B1, MAP3K14, MAPKAPK2, MARCO, MARK2, MARVELD2,
MAVS, MC2R, MCM2, MCM4, MDC1, MDM2, MEFV, MEGF8, MERTK, MFGE8, MFNG, MFSD8, MGAT2, MIR144, MIR155, MIR451A, MITF, MKS1, MORF4L1, MPIG6B, MPL, MPZL3, MSI2, MST1R, MTOR,
MTSS1, MXI1, MXRA7, MYB, MYBL1, MYC, NBEAL2, NCAPH2, NCKAP1L, NCOA3, NCOR2, NDFIP1, NEDD9, NEU1, NFAT5, NFATC2, NFE2, NFE2L2, NFKB1, NFKB2, NFKBIA, NFKBIB, NFKBID, NFKBIZ, NHEJ1,
NKX2-3, NKX2-5, NKX3-2, NLK, NLRC5, NLRP12, NLRP3, NODAL, NOTCH1, NOTCH2, NPC1, NPM1, NPR2, NPY1R, NR1H4, NRAS, OCA2, ODAD2, ODAD3, PAPPA2, PARL, PARP14, PATZ1, PAWR, PBX1,
PCGF3, PCLAF, PCMT1, PCSK1, PDCD1, PDPK1, PECAM1, PFDN1, PFKM, PGAP3, PGM3, PHC1, PI16, PICALM, PIK3AP1, PIK3C2A, PIK3CD, PIKFYVE, PITX2, PKD2, PKHD1, PKLR, PKN1, PLA2G15, PLCD1,
PLCG2, PNP, POLB, POLE, POU2AF1, PPIA, PPM1D, PPP1R15A, PPP5C, PPT1, PPT2, PRDX1, PRDX2, PREP, PRF1, PRKAA1, PRKAG1, PRKCD, PRKCZ, PRKDC, PRKG1, PRNP, PSAP, PSIP1, PSTPIP2,
PTCH2, PTEN, PTF1A, PTGS1, PTGS2, PTP4A2, PTPN11, PTPN2, PTPN22, PTPN6, PTPRC, PTPRJ, PTTG1, PURA, RAD50, RAF1, RAG1, RAG2, RAPGEF6, RASA3, RASGRP1, RASSF2, RASSF5, RBL1, RC3H1,
RECQL4, REL, RELA, RELB, RFTN1, RGS1, RGS13, RHBDF1, RHOH, RIGI, RIPK1, RNF128, RNF8, RORA, RORC, RPL27A, RRAS2, RRM2B, RUNX1, RUNX2, S1PR2, SAC3D1, SAMD9L, SASH3, SATB1,
SCARF1, SCG5, SELE, SELENBP1, SELL, SELP, SEMA4D, SERPINC1, SERPINI2, SFN, SGPL1, SGSH, SH2B3, SH2D1A, SH2D3C, SH3BP2, SHARPIN, SIAE, SIGLEC1, SIPA1, SIRT1, SIRT6, SKIL, SLC11A2, SLC14A1,
SLC19A1, SLC20A1, SLC29A3, SLC2A10, SLC37A4, SLC40A1, SLC4A1, SLC4A4, SLC7A7, SMAD3, SMAP1, SMG1, SMPD1, SMURF2, SNORD50A, SNORD50B, SNX27, SOCS1, SOCS3, SOS1, SOX11, SP4, SPI1, SPIB, SPIC,
SPINK1, SPPL2A, SPTA1, SPTB, SRPX, ST6GAL1, STAT5A, STAT5B, STEAP3, STIM1, STK11, STK36, STK4, SYK, TAL1, TANK, TBC1D32, TBC1D4, TBK1, TBXA2R, TBXT, TCF21, TCF3, TCIRG1, TDP2,
TERC, TERT, TET2, TFR2, TFRC, TGFB1, TGFBI, TGFBR3, THBD, THEMIS, TIPE2, TK1, TLR4, TLR7, TLR8, TLX1, TMPRSS6, TNF, TNFAIP3, TNFRSF11A, TNFRSF13B, TNFRSF13C, TNFRSF1A, TNFRSF21, TNFSF11,
TNFSF12, TNFSF13, TNFSF13B, TNIP1, TNS3, TOM1L2, TOP3B, TOX, TP53, TPI1, TPO, TPP2, TPX2, TRADD, TRAF2, TRAF3, TRAF3IP2, TRAF6, TRAT1, TREX1, TRIB1, TRIM21, TRIP10, TSPAN33, TTC7A,
TWIST2, TWSG1, TYROBP, ULK1, UNC13D, UNC93B1, UNG, UROS, USP21, VAV1, VAV2, VHL, WAS, WT1, WWOX, XRCC5, XRCC6, ZAP70, ZC3H12A, ZDHHC13, ZEB1, ZFP36, ZFP36L2, ZFPM1, ZIC3

Link: http://www.informatics.jax.org/searches/Phat.cgi?id=MP:0000689
